microRNA set: RNA binding (GO:0003723)
Species: Rattus norvegicus
Database: miEAA, GO Annotations mature

microRNAs (2):
- rno-miR-107-3p
- rno-miR-103-3p
